ZNF10 (zinc finger protein 10)
Homo sapiens, ChEA3 tissue library, other lower GI

Content: genes co-expressed with the factor in samples of this tissue

Co-expressed genes (300):
SFPQ, POLI, B3GALNT1, BMI1, SLC25A36, TTC14, IFT80, THOC1, SRSF10, RBAK, RP11-724O16.1, ZNF92, FGFR1OP2, ZRANB2, RP11-64D22.1, TRIM60P18, MTERF3, CTD-2623N2.3, CCDC82, METTL4, RP3-468K18.6, ZNF117, GOLGA8J, RANP4, FAM76B,
RNF146, FAM13B, CGGBP1, SYNCRIP, BBS10, RP11-611L7.2, MTX3, VCPKMT, ZNF326, DENR, ZBTB26, RP11-686D22.3, ZDHHC17, RAB6C, RP11-797H7.1, FANCL, TIGD7, RP3-382I10.7, RP11-562I5.1, FOXD4L5, TRMT13, TAS2R20, TSLIG3B, TIA1, FMR1,
RP11-382D8.3, NOXRED1, RP11-517P14.7, NR2C1, PPWD1, RP13-210D15.8, FBXO11, ZFP2, RP11-173M1.5, EFCAB7, DPY19L2P1, PNISR, CATSPERE, TMEM123, GNPDA2, NFYB, PCNP, BNIP3P17, ZNF726, NXT2, HMGN1, FAM199X, YAP1, TRA2A, CTD-2561J22.2,
MYSM1, VN1R83P, EPM2AIP1, PAN3, RP11-458F8.1, BCLAF1, OSTCP1, RP11-397J20.1, RP11-258C19.4, CCNC, PURB, WDR5B, NHS, DCAF17, ZNF680, ETAA1, RBBP4, GXYLT1, TCERG1, RP11-242D8.2, ZBTB6, ZNF878, HDAC2, MSANTD2, RP11-478C6.6,
CCNJ, OXR1, AC008914.1, AACSP1, AC069282.6, MYEF2, RP11-255H23.5, CYYR1, TMEM263, RP11-562I5.2, RP11-110I1.5, GTF2A1, UBE2FP3, GASK1B, IGIP, ZNF770, CBFB, HNRNPA3, ARL13A, CHORDC1, PABIR2, DPY19L2, TRAPPC6B, GOPC, ZNF300,
C18orf54, AC007000.10, GLMN, ZNF354C, ZNF182, WDR35, POLG2, MSANTD3-TMEFF1, PCMTD2, IPO7, MICU2, UBA5, SLC39A10, DDX6, ACTR2, CBR4, ZNF572, SPIN3, AC008746.5, DIMT1, ERVFRD-3, YWHAZP4, RP11-488L18.4, AP1S2, DYNLT2,
PRPS1P2, RP4-800G7.3, GTF2H2C_2, RFX3, ARL6, HNRNPH1, TIAL1, RNFT1, CTAGE7P, FAR1, VPS26A, CALM2P2, PPP1CB, TRUB1, TRAPPC13, CARF, SET, BIVM, CNTNAP3P1, DCUN1D4, ZNF107, SMIM17, SYCP2, QKI, TLCD4-RWDD3,
RANBP6, ALG6, ZNF670, MBLAC2, CLK1, ZNF25, DSCC1, ZBTB33, GOLT1B, SGPP1, ORMDL1, KLHDC1, ARL15, TMED10, RP11-526D8.11, CTD-2331H12.5, RP11-326C3.16, NIPSNAP3B, LRRC39, SRSF6, SCOC, PTGES3P2, SLC25A40, MYBL1, RAD23B,
CHIC1, MIER1, ZFYVE16, NAP1L1, POLR2KP1, ELOCP19, CLK4, PDE6C, FPGT, SPCS3, HNRNPA2B1, SLC22A16, CTC-493P15.2, RBM26, RP11-210N13.1, PABPC4L, UBE2Q2, PRPF39, MIS12, PEX3, NUDT21, ZNF781, CTA-246H3.11, AC073415.2, DCD,
ZNF83, EIF1AX, HNRNPH3, TEX30, UFM1, PSIP1, GOLGA8CP, RP11-454L9.2, RP11-1365D11.1, PMS1, ATG4C, U2SURP, GORAB, RP11-678L1.1, ZNF443, SLC68A2P, EIF3EP1, PARPBP, ZFP69, WSB1, SOCS4, DDHD2, POT1, PRPF40A, TBC1D15,
UBE2K, CLHC1, USP1, CTD-2062F14.2, B3GLCT, CMTR2, PCMTD1, MTND6P21, LIG4, FXR1, MSH4, SEC63, NAPB, TGDS, GTF2IP9, PJVK, RP11-390G14.1, GPM6B, LYSMD3, IMPACT, RCOR3, ACTR6, ZFP37, UBA3, RP1-7G5.5,
PTGES3, ZNF732, LRRC70, GEN1, CMTM6, TMX3, LONRF1, MAGOH2P, VN1R81P, PP2D1, CNOT6, ZNF833P, SMARCAD1, GOLGA8N, NDFIP1, FEM1C, ERGIC2, C2CD5, TDRP, UBE2E1, EIF4EP1, ELMOD2, MTPN, RFXAP, XPO1
